Organism: Homo sapiens
Source: miEAA, KEGG mature

microRNAs (611):
hsa-let-7a-3p hsa-let-7a-5p hsa-let-7b-3p hsa-let-7b-5p hsa-let-7c-5p hsa-let-7d-5p hsa-let-7e-5p hsa-let-7f-1-3p hsa-let-7f-5p hsa-let-7g-5p hsa-let-7i-5p hsa-miR-1-3p hsa-miR-100-5p hsa-miR-106a-5p hsa-miR-106b-5p hsa-miR-10a-5p hsa-miR-1200 hsa-miR-1206 hsa-miR-1226-3p hsa-miR-1227-3p hsa-miR-1228-3p hsa-miR-1229-3p hsa-miR-1233-5p hsa-miR-1234-3p hsa-miR-124-3p
hsa-miR-1245a hsa-miR-1245b-3p hsa-miR-1247-3p hsa-miR-1249-5p hsa-miR-1250-3p hsa-miR-1252-5p hsa-miR-1255b-2-3p hsa-miR-125b-2-3p hsa-miR-1260b hsa-miR-1265 hsa-miR-1271-3p hsa-miR-1272 hsa-miR-1273h-5p hsa-miR-1277-5p hsa-miR-128-3p hsa-miR-1281 hsa-miR-1283 hsa-miR-1286 hsa-miR-129-5p hsa-miR-1290 hsa-miR-1291 hsa-miR-1293 hsa-miR-1298-5p hsa-miR-1304-3p hsa-miR-1307-3p
hsa-miR-130a-3p hsa-miR-130b-3p hsa-miR-130b-5p hsa-miR-132-3p hsa-miR-1321 hsa-miR-1322 hsa-miR-1324 hsa-miR-135a-3p hsa-miR-142-3p hsa-miR-143-3p hsa-miR-143-5p hsa-miR-144-3p hsa-miR-144-5p hsa-miR-1468-3p hsa-miR-149-3p hsa-miR-150-5p hsa-miR-151a-3p hsa-miR-152-3p hsa-miR-153-5p hsa-miR-154-5p hsa-miR-155-5p hsa-miR-15a-5p hsa-miR-15b-5p hsa-miR-16-1-3p hsa-miR-16-5p
hsa-miR-17-5p hsa-miR-181a-5p hsa-miR-181b-5p hsa-miR-181c-5p hsa-miR-181d-5p hsa-miR-1827 hsa-miR-185-5p hsa-miR-186-3p hsa-miR-186-5p hsa-miR-190a-3p hsa-miR-191-5p hsa-miR-1910-3p hsa-miR-1915-3p hsa-miR-192-3p hsa-miR-192-5p hsa-miR-193b-3p hsa-miR-194-3p hsa-miR-195-5p hsa-miR-197-3p hsa-miR-1976 hsa-miR-19a-3p hsa-miR-19b-3p hsa-miR-200b-3p hsa-miR-200c-3p hsa-miR-204-5p
hsa-miR-205-5p hsa-miR-20a-5p hsa-miR-20b-3p hsa-miR-20b-5p hsa-miR-21-5p hsa-miR-211-5p hsa-miR-2116-3p hsa-miR-212-3p hsa-miR-212-5p hsa-miR-214-5p hsa-miR-215-5p hsa-miR-216a-5p hsa-miR-216b-5p hsa-miR-218-5p hsa-miR-219b-3p hsa-miR-221-3p hsa-miR-223-5p hsa-miR-2276-3p hsa-miR-2276-5p hsa-miR-23b-3p hsa-miR-24-3p hsa-miR-2467-3p hsa-miR-26a-1-3p hsa-miR-26a-5p hsa-miR-26b-5p
hsa-miR-27a-3p hsa-miR-297 hsa-miR-299-3p hsa-miR-300 hsa-miR-301a-3p hsa-miR-301b-3p hsa-miR-302a-3p hsa-miR-302b-3p hsa-miR-302c-3p hsa-miR-302d-3p hsa-miR-302e hsa-miR-302f hsa-miR-3065-3p hsa-miR-3074-5p hsa-miR-30a-3p hsa-miR-30a-5p hsa-miR-30b-3p hsa-miR-30c-1-3p hsa-miR-30c-2-3p hsa-miR-30d-3p hsa-miR-30e-3p hsa-miR-31-3p hsa-miR-3116 hsa-miR-3122 hsa-miR-3123
hsa-miR-3124-3p hsa-miR-3134 hsa-miR-3149 hsa-miR-3151-5p hsa-miR-3153 hsa-miR-3154 hsa-miR-3160-3p hsa-miR-3162-5p hsa-miR-3163 hsa-miR-3165 hsa-miR-3183 hsa-miR-3189-5p hsa-miR-3190-5p hsa-miR-32-5p hsa-miR-323b-5p hsa-miR-328-3p hsa-miR-328-5p hsa-miR-329-5p hsa-miR-335-5p hsa-miR-339-5p hsa-miR-33a-5p hsa-miR-33b-5p hsa-miR-340-5p hsa-miR-342-3p hsa-miR-34a-5p
hsa-miR-34b-3p hsa-miR-361-3p hsa-miR-3612 hsa-miR-3613-3p hsa-miR-3614-5p hsa-miR-3622a-3p hsa-miR-3622b-3p hsa-miR-363-5p hsa-miR-3658 hsa-miR-365a-3p hsa-miR-365b-3p hsa-miR-3662 hsa-miR-3665 hsa-miR-3666 hsa-miR-3667-3p hsa-miR-3672 hsa-miR-3680-3p hsa-miR-3689a-3p hsa-miR-3689b-3p hsa-miR-3689c hsa-miR-369-3p hsa-miR-370-3p hsa-miR-371a-5p hsa-miR-371b-5p hsa-miR-372-3p
hsa-miR-372-5p hsa-miR-373-3p hsa-miR-373-5p hsa-miR-374a-5p hsa-miR-374b-3p hsa-miR-374b-5p hsa-miR-375-3p hsa-miR-376c-3p hsa-miR-377-3p hsa-miR-377-5p hsa-miR-378a-3p hsa-miR-378a-5p hsa-miR-381-3p hsa-miR-383-3p hsa-miR-383-5p hsa-miR-3908 hsa-miR-3913-5p hsa-miR-3919 hsa-miR-3921 hsa-miR-3924 hsa-miR-3926 hsa-miR-3927-3p hsa-miR-3928-3p hsa-miR-3938 hsa-miR-3942-3p
hsa-miR-3942-5p hsa-miR-3944-5p hsa-miR-410-3p hsa-miR-410-5p hsa-miR-421 hsa-miR-4252 hsa-miR-4257 hsa-miR-4258 hsa-miR-4265 hsa-miR-4269 hsa-miR-4275 hsa-miR-4276 hsa-miR-4277 hsa-miR-4279 hsa-miR-4280 hsa-miR-4282 hsa-miR-4284 hsa-miR-429 hsa-miR-4293 hsa-miR-4295 hsa-miR-4296 hsa-miR-4306 hsa-miR-431-5p hsa-miR-432-3p hsa-miR-4322
hsa-miR-4325 hsa-miR-4421 hsa-miR-4433a-3p hsa-miR-4434 hsa-miR-4438 hsa-miR-4446-5p hsa-miR-4447 hsa-miR-4450 hsa-miR-4451 hsa-miR-4457 hsa-miR-4458 hsa-miR-4464 hsa-miR-4469 hsa-miR-4472 hsa-miR-4474-3p hsa-miR-4477a hsa-miR-448 hsa-miR-4483 hsa-miR-4485-5p hsa-miR-4486 hsa-miR-4487 hsa-miR-4493 hsa-miR-4500 hsa-miR-450a-1-3p hsa-miR-450b-5p
hsa-miR-4510 hsa-miR-4516 hsa-miR-4517 hsa-miR-4519 hsa-miR-4524b-3p hsa-miR-4531 hsa-miR-4534 hsa-miR-454-3p hsa-miR-455-3p hsa-miR-4635 hsa-miR-4638-5p hsa-miR-4640-3p hsa-miR-4644 hsa-miR-4648 hsa-miR-4649-3p hsa-miR-4649-5p hsa-miR-4653-5p hsa-miR-4654 hsa-miR-4659a-3p hsa-miR-4659b-3p hsa-miR-4662a-3p hsa-miR-4662a-5p hsa-miR-4665-3p hsa-miR-4666a-3p hsa-miR-4666a-5p
hsa-miR-4666b hsa-miR-4668-5p hsa-miR-4682 hsa-miR-4690-5p hsa-miR-4695-5p hsa-miR-4698 hsa-miR-4703-3p hsa-miR-4703-5p hsa-miR-4705 hsa-miR-4707-3p hsa-miR-4708-3p hsa-miR-4709-3p hsa-miR-4710 hsa-miR-4711-3p hsa-miR-4713-5p hsa-miR-4714-5p hsa-miR-4715-3p hsa-miR-4717-5p hsa-miR-4720-3p hsa-miR-4722-3p hsa-miR-4722-5p hsa-miR-4723-3p hsa-miR-4726-3p hsa-miR-4728-5p hsa-miR-4731-5p
hsa-miR-4739 hsa-miR-4747-5p hsa-miR-4748 hsa-miR-4753-5p hsa-miR-4755-5p hsa-miR-4756-5p hsa-miR-4757-5p hsa-miR-4758-3p hsa-miR-4764-5p hsa-miR-4765 hsa-miR-4766-3p hsa-miR-4768-3p hsa-miR-4769-5p hsa-miR-4770 hsa-miR-4777-5p hsa-miR-4786-5p hsa-miR-4789-3p hsa-miR-4793-3p hsa-miR-4797-5p hsa-miR-484 hsa-miR-488-3p hsa-miR-491-5p hsa-miR-494-5p hsa-miR-497-3p hsa-miR-497-5p
hsa-miR-5000-5p hsa-miR-5004-3p hsa-miR-5006-3p hsa-miR-500a-5p hsa-miR-501-5p hsa-miR-5011-5p hsa-miR-507 hsa-miR-508-5p hsa-miR-5087 hsa-miR-5089-5p hsa-miR-510-3p hsa-miR-5100 hsa-miR-511-3p hsa-miR-512-3p hsa-miR-513b-5p hsa-miR-518a-5p hsa-miR-518d-5p hsa-miR-518e-5p hsa-miR-518f-5p hsa-miR-5190 hsa-miR-5192 hsa-miR-5196-5p hsa-miR-5197-5p hsa-miR-519a-3p hsa-miR-519a-5p
hsa-miR-519b-3p hsa-miR-519b-5p hsa-miR-519c-3p hsa-miR-519c-5p hsa-miR-519d-3p hsa-miR-520a-3p hsa-miR-520b-3p hsa-miR-520c-3p hsa-miR-520c-5p hsa-miR-520d-3p hsa-miR-520e-3p hsa-miR-520f-3p hsa-miR-520g-3p hsa-miR-520g-5p hsa-miR-520h hsa-miR-522-5p hsa-miR-523-5p hsa-miR-526a-5p hsa-miR-526b-3p hsa-miR-526b-5p hsa-miR-527 hsa-miR-532-3p hsa-miR-532-5p hsa-miR-539-5p hsa-miR-541-3p
hsa-miR-544b hsa-miR-548a-3p hsa-miR-548ac hsa-miR-548ae-3p hsa-miR-548ah-3p hsa-miR-548aj-3p hsa-miR-548aj-5p hsa-miR-548am-3p hsa-miR-548aq-3p hsa-miR-548aw hsa-miR-548az-5p hsa-miR-548bb-3p hsa-miR-548c-3p hsa-miR-548d-3p hsa-miR-548f-5p hsa-miR-548g-5p hsa-miR-548h-3p hsa-miR-548j-3p hsa-miR-548s hsa-miR-548t-5p hsa-miR-548u hsa-miR-548x-3p hsa-miR-548x-5p hsa-miR-548z hsa-miR-549a-3p
hsa-miR-550a-3-5p hsa-miR-550a-5p hsa-miR-550b-2-5p hsa-miR-551b-5p hsa-miR-557 hsa-miR-5571-5p hsa-miR-558 hsa-miR-5580-3p hsa-miR-5581-3p hsa-miR-5582-3p hsa-miR-5582-5p hsa-miR-5584-3p hsa-miR-5585-3p hsa-miR-5586-3p hsa-miR-5589-3p hsa-miR-5589-5p hsa-miR-561-3p hsa-miR-561-5p hsa-miR-567 hsa-miR-568 hsa-miR-5692b hsa-miR-5692c hsa-miR-5693 hsa-miR-5699-3p hsa-miR-5699-5p
hsa-miR-5703 hsa-miR-578 hsa-miR-580-3p hsa-miR-580-5p hsa-miR-582-3p hsa-miR-586 hsa-miR-595 hsa-miR-6086 hsa-miR-6088 hsa-miR-6089 hsa-miR-6127 hsa-miR-6129 hsa-miR-6130 hsa-miR-6133 hsa-miR-6134 hsa-miR-615-3p hsa-miR-616-5p hsa-miR-618 hsa-miR-619-5p hsa-miR-623 hsa-miR-628-5p hsa-miR-629-3p hsa-miR-633 hsa-miR-636 hsa-miR-640
hsa-miR-642a-5p hsa-miR-6499-3p hsa-miR-650 hsa-miR-6506-5p hsa-miR-6507-5p hsa-miR-6510-3p hsa-miR-6511a-5p hsa-miR-6512-3p hsa-miR-6513-5p hsa-miR-6514-3p hsa-miR-6516-5p hsa-miR-654-5p hsa-miR-655-5p hsa-miR-657 hsa-miR-661 hsa-miR-665 hsa-miR-670-3p hsa-miR-6715b-5p hsa-miR-6716-5p hsa-miR-6720-5p hsa-miR-6727-3p hsa-miR-6729-5p hsa-miR-6733-5p hsa-miR-6739-5p hsa-miR-6740-3p
hsa-miR-6741-3p hsa-miR-6742-5p hsa-miR-6744-3p hsa-miR-6745 hsa-miR-6748-3p hsa-miR-6748-5p hsa-miR-6756-5p hsa-miR-6760-5p hsa-miR-6764-5p hsa-miR-6765-3p hsa-miR-6766-5p hsa-miR-6769a-5p hsa-miR-6769b-3p hsa-miR-6769b-5p hsa-miR-6770-5p hsa-miR-6771-3p hsa-miR-6775-3p hsa-miR-6776-5p hsa-miR-6778-3p hsa-miR-6778-5p hsa-miR-6779-5p hsa-miR-6780a-3p hsa-miR-6780a-5p hsa-miR-6781-5p hsa-miR-6785-5p
hsa-miR-6787-3p hsa-miR-6788-3p hsa-miR-6788-5p hsa-miR-6789-3p hsa-miR-6790-3p hsa-miR-6795-5p hsa-miR-6796-5p hsa-miR-6797-5p hsa-miR-6798-3p hsa-miR-6799-5p hsa-miR-6807-5p hsa-miR-6811-3p hsa-miR-6814-5p hsa-miR-6816-3p hsa-miR-6821-3p hsa-miR-6830-5p hsa-miR-6831-5p hsa-miR-6840-3p hsa-miR-6841-5p hsa-miR-6844 hsa-miR-6845-3p hsa-miR-6847-3p hsa-miR-6849-3p hsa-miR-6851-3p hsa-miR-6864-3p
hsa-miR-6867-3p hsa-miR-6869-3p hsa-miR-6871-5p hsa-miR-6872-3p hsa-miR-6875-3p hsa-miR-6877-5p hsa-miR-6878-3p hsa-miR-6881-3p hsa-miR-6883-5p hsa-miR-6885-5p hsa-miR-6887-5p hsa-miR-6889-3p hsa-miR-6890-3p hsa-miR-6892-3p hsa-miR-6893-3p hsa-miR-7-5p hsa-miR-7106-5p hsa-miR-7107-5p hsa-miR-7109-5p hsa-miR-711 hsa-miR-7110-3p hsa-miR-7111-3p hsa-miR-7151-3p hsa-miR-7152-5p hsa-miR-7161-5p
hsa-miR-7162-3p hsa-miR-759 hsa-miR-766-3p hsa-miR-7703 hsa-miR-7855-5p hsa-miR-7977 hsa-miR-802 hsa-miR-8060 hsa-miR-8063 hsa-miR-8068 hsa-miR-8070 hsa-miR-8075 hsa-miR-8079 hsa-miR-8082 hsa-miR-8084 hsa-miR-8087 hsa-miR-8485 hsa-miR-873-3p hsa-miR-873-5p hsa-miR-877-3p hsa-miR-877-5p hsa-miR-887-5p hsa-miR-890 hsa-miR-9-5p hsa-miR-92a-3p
hsa-miR-92b-3p hsa-miR-92b-5p hsa-miR-93-3p hsa-miR-93-5p hsa-miR-939-3p hsa-miR-942-5p hsa-miR-96-3p hsa-miR-98-3p hsa-miR-98-5p hsa-miR-99a-5p hsa-miR-99b-5p

microRNA set: Fatty acid degradation
